Organism: Mus musculus
Source: Enrichr library CORUM
Set type: subunits of a protein complex or assembly
Resource: http://mips.helmholtz-muenchen.de/genre/proj/corum/

Genes (12):
- Chd4 (chromodomain helicase DNA binding protein 4)
- Gm4864 (predicted gene 4864)
- Gm7004 (predicted gene 7004)
- Hdac2 (histone deacetylase 2)
- Ikzf1 (IKAROS family zinc finger 1)
- Ikzf2 (IKAROS family zinc finger 2)
- Ikzf3 (IKAROS family zinc finger 3)
- Rbbp4 (retinoblastoma binding protein 4, chromatin remodeling factor)
- Smarca4 (SWI/SNF related, matrix associated, actin dependent regulator of chromatin, subfamily a, member 4)
- Smarcd1 (SWI/SNF related BAF chromatin remodeling complex subunit D1)
- Smarcd2 (SWI/SNF related BAF chromatin remodeling complex subunit D2)
- Smarcd3 (SWI/SNF related BAF chromatin remodeling complex subunit D3)

Gene list: Ikaros complex (mouse)
